# glucosaminyl-phosphatidylinositol O-acyltransferase activity

Organism: Rattus norvegicus
Source: Gene Ontology annotations
Aspect: molecular function
Evidence codes: IBA biological aspect of ancestor; IDA direct assay; IEA electronic annotation

Catalysis of the reaction: 6-(alpha-D-glucosaminyl)-1-(1,2-diacyl-sn-glycero-3-phospho)-1D-myo-inositol + fatty acyl-CoA = 2-acyl-6-(alpha-D-glucosaminyl)-1-(1,2-diacyl-sn-glycero-3-phospho)-1D-myo-inositol + CoA.

Genes annotated directly (1):
- Pigw (phosphatidylinositol glycan anchor biosynthesis, class W): enables, IDA PMID:14517336; IBA; IEA

Identifier: GO:0032216
Synonyms: glucosaminyl-phosphotidylinositol O-acyltransferase activity
Parent terms: is a acyltransferase activity, transferring groups other than amino-acyl groups
